Organism: Homo sapiens
Source: miEAA, NPInter mature

microRNAs (43):
hsa-miR-320d, hsa-miR-371a-3p, hsa-miR-142-3p, hsa-miR-20b-3p, hsa-miR-154-3p, hsa-miR-495-3p, hsa-miR-374a-3p, hsa-miR-6866-3p, hsa-miR-30d-3p, hsa-miR-200a-5p, hsa-miR-5688, hsa-miR-30a-3p, hsa-miR-106b-3p, hsa-miR-5590-3p, hsa-miR-4429, hsa-miR-181b-3p, hsa-miR-655-3p, hsa-miR-93-3p, hsa-miR-493-5p, hsa-miR-4262, hsa-miR-188-3p, hsa-miR-141-3p, hsa-miR-320c, hsa-miR-384, hsa-miR-429,
hsa-miR-519d-3p, hsa-miR-6835-3p, hsa-miR-410-3p, hsa-miR-30e-3p, hsa-miR-526b-3p, hsa-miR-543, hsa-miR-409-5p, hsa-miR-186-3p, hsa-miR-30b-3p, hsa-miR-136-3p, hsa-miR-133b, hsa-miR-374b-3p, hsa-miR-876-5p, hsa-miR-106a-3p, hsa-miR-340-5p, hsa-miR-369-3p, hsa-miR-30c-1-3p, hsa-miR-320b

microRNA set: SRSF7
